Organism: Homo sapiens
Source: ChEA3, GTEx co-expression library
Content: the 300 genes whose expression follows the factor's most closely across GTEx samples

Co-expressed genes (300):
PTBP3, MIS18BP1, CAPZA1, BAZ1A, ELF1, CDK12, HNRNPF, CASP2, SOBP, NUP50, KDM5A, MOCS2, ZNF800, MOB1A, TUT7, PLEKHF2, LRRK1, AQR, AMIGO1, QTRT2, IFI16, ATP11B, NECAP2, CEPT1, TP53,
SPG11, VAPB, ADPGK, SINHCAF, CMTM6, NFKB1, PRPF40A, RUSC2, BCL10, CLIC1, TNFAIP8, ZNF25, NGRN, ARPC2, SKP1, ACAP2, PABPC1, PPP1R3F, HCP5, TTC7B, ZNF358, GNAI3, RTL8C, RCC2, PTBP1,
ELF4, TOPBP1, SELENOW, ZNF853, H2AZ2, RAB9B, ANKRD13A, MBD2, LSM8, SMARCD3, CBX7, CDC42, BMERB1, TENT2, DNAAF9, COA5, RFWD3, FAM91A1, SP1, NPAT, CCDC92, DHX8, DR1, TAP1, CDCA4,
SERTAD2, SCAF4, MASTL, RPS2, PPP1R9A, APBB1, NRAS, EDEM1, FN3K, AKTIP, RPLP0, ARL6IP6, SLC45A1, PELI3, IRAK4, TET2, KIFBP, REL, RPRD1A, OTUD6B-AS1, MRE11, CAMTA1, EID1, DUSP11, DHX15,
TRIM25, MRFAP1, VPS45, EZH2, FBXO46, PSMB8, NDUFA5, NUDCD3, MAP3K1, ZMYND11, IGIP, RPS6KL1, RAD18, ZSCAN18, CD99L2, PRRC2C, ZNF835, C3orf18, BACH1, CRLF3, SNRPB, ARFGEF1, STK4, PRKD2, ZNF267,
ZBTB47, SLC30A7, BORA, TARS3, MALT1, DYNLL2, NCAM1, ZNF667-AS1, BRWD3, AMMECR1, DCLRE1C, AKAP6, ZNF32, TNFRSF10A, TMPPE, TMEM242, ACTR3, DENND2D, TOP1, ZNF813, NALCN, ADCY7, RNPEP, DGUOK-AS1, ABHD14A,
ABRACL, ATAD2B, MAGI2, POMGNT2, BTG1, YTHDF2, ARF6, HMGB2, KNTC1, MAPRE2, OTULIN, ABT1, SERGEF, GDAP2, ICA1L, POLD3, ZNF101, POLD1, PI4K2B, TMEM25, UCK1, MCM9, LINS1, GARNL3, DYNC1I1,
GATAD2A, MARK1, PROSER1, EIF4A1, SNHG33, ZNF428, ARID3A, EML4, NDUFB8, CCNK, APEX2, RTL6, KIAA0408, CASP4, CDIP1, HEATR1, POLH, CHIC2, DUSP8, DTX3, TRIM14, APH1A, ATP7A, ZUP1, ARL3,
FAM219A, NBEA, ZNF700, LMNB1, NUP153, ZDHHC15, MPP2, DAPP1, ZNF845, UGCG, PFN2, SLC35F2, SP100, RAB8A, ARPC5, TRIM38, MCUB, RMI2, TEC, MMS22L, LRRC57, CD44, RAB11FIP3, ACTL6A, ZNF771,
NKIRAS1, ANKRD46, REST, TTLL7, MOAP1, ANK2, PARP4, MTA2, TSPYL3, RNF135, FBL, CDC42BPA, MGME1, SNAPC5, HNRNPL, FAM168B, PPP4R3A, RPS19, ERI1, COP1, STK17B, GPRASP3, RCC1, MKKS, TECTA,
WAPL, SF3B3, SLC41A3, ATP6V1E1, HELB, EPDR1, TCEAL2, LIFR-AS1, PTPN22, ERLIN1, FANCD2, RNF4, ZC3H12B, MAN2B1, TCAF2, CXorf38, MEGF8, NLRC5, MAPK9, SRPK1, ATPAF1, MAGEF1, FAM168A, MICU3, SCAF11,
TMX1, BAX, VHL, MAP6, NABP1, SLC10A7, CLASP2, ZNF264, NLGN1, SPRYD3, RAB35, POU6F1, FDXACB1, KIF1B, CHIC1, TMEM179B, CNN2, RHBDF2, DCLK2, ZNF302, GCC1, DDIAS, ITGA4, CCNT1, RNF11

Transcription factor: ZNF217 (zinc finger protein 217)
